Disease: Usher Syndrome, Type III
Species: Homo sapiens
Database: DisGeNET, curated associations
UMLS: C1568248
Class: Disease or Syndrome

Associated genes (7):
- CLRN1 (clarin 1): score 1.00; CLINGEN, CTD, GENOMICS_ENGLAND, ORPHANET, UNIPROT; 17 papers
- MYO7A (myosin VIIA): score 0.31; CTD; 1 papers
- HARS1 (histidyl-tRNA synthetase 1): score 0.30; ORPHANET; 1 papers
- MT-TS2 (mitochondrially encoded tRNA serine 2 (AGU/C)): score 0.30; ORPHANET; 0 papers
- ARSG (arylsulfatase G): score 0.30; ORPHANET; 1 papers
- PCDH15 (protocadherin related 15): score 0.30; CTD; 1 papers
- CEP78 (centrosomal protein 78): score 0.30; ORPHANET; 1 papers
